abnormal adrenal gland physiology
Mus musculus (genes given as human orthologs), Harmonizome dataset MPO Gene-Phenotype Associations

any functional anomaly of the surparenal gland, including the ability to produce and secrete hormones (Mammalian Phenotype Ontology, MP_0002909)

Link: http://www.informatics.jax.org/searches/Phat.cgi?id=MP:0002909
Set type: phenotype
Association: gene-phenotype associations from phenotyping studies of knockout mice
Measurement: association by various assays depending on phenotype

Genes (25):
ANXA1, APOE, CADPS, CHGA, CHGB, CYP11A1, DRD2, DRD5, EGLN3, FOXA1, ITSN1, LEP, LRRK2, LY6E, PLA2G10, RCAN1, SCARB1, SLC23A2, SMPD3, SNAPIN, SYT1, TFAP2A, TLR2, VAV2, WNT4
